Organism: Danio rerio
Source: FishEnrichr library GO Biological Process 2018
Set type: genes annotated to a Gene Ontology biological process

Genes (53):
nr1h4, mlf2, sox19b, atp1b4, sebox, sall3a, gli3, ctr9, ctcf, ncoa2, dscc1, sox19a, hmgb1b, mlf1, nr5a2, nfe2, pbx4, bach1b, wtip, ptf1a, nfil3-4, dachd, hmgb1a, tbx5a, si:ch211-79k12,
dachb, zgc:165514, hmgb2a, si:ch73-221f6, pum3, sbno1, znf76, dacha, hmgb3b, hmgb3a, znf423, bach2b, cyfip2, nfil3-5, jmjd1cb, dachc, rpl10, apbb2b, nfil3-6, nfil3-2, cyfip1, sall3b, gli1, hmga2, hmga1b,
jmjd1ca, hmgb2b, bach2a

Gene set: si:dkey-27c15
